Gene group: FA complementation groups (FANC)
Species: Homo sapiens
Database: HGNC gene groups
Identifier: HGNC group 548

Members (22):
BRCA1, BRCA2, BRIP1, ERCC4, FANCA, FANCB, FANCC, FANCD2, FANCE, FANCF, FANCG, FANCI, FANCL, FANCM, MAD2L2, PALB2, RAD51, RAD51C, RFWD3, SLX4, UBE2T, XRCC2
